regulation of myofibril size
Drosophila melanogaster, Gene Ontology annotations

Any process that modulates the size of myofibrils. A myofibril is the contractile element of skeletal and cardiac muscle. It is a long, highly organized bundle of actin, myosin, and other proteins that contracts by a sliding filament mechanism.

Identifier: GO:0014881
Synonyms: change of myofibril size
Parent terms: is a regulation of muscle hypertrophy; is a regulation of cellular component size
Aspect: biological process
Evidence codes: IMP mutant phenotype

Genes annotated directly (2):
- bru1 (bruno 1): involved in, IMP PMID:25532219
- Lasp (lasp): involved in, IMP PMID:25113030
